Organism: Sus scrofa
Source: Gene Ontology annotations
Aspect: molecular function
Evidence codes: IBA biological aspect of ancestor; IEA electronic annotation

Genes annotated directly (1):
- KDSR: enables, IEA; IBA

GO term: 3-dehydrosphinganine reductase activity
Catalysis of the reaction: NADP+ + sphinganine = 3-dehydrosphinganine + H+ + NADPH.
Identifier: GO:0047560
Parent terms: is a oxidoreductase activity, acting on the CH-OH group of donors, NAD or NADP as acceptor
